PDK1
Homo sapiens, Harmonizome dataset PhosphoSitePlus Substrates of Kinases

pyruvate dehydrogenase kinase, isozyme 1. Pyruvate dehydrogenase (PDH) is a mitochondrial multienzyme complex that catalyzes the oxidative decarboxylation of pyruvate and is one of the major enzymes responsible for the regulation of homeostasis of carbohydrate fuels in mammals. The enzymatic activity is regulated by a phosphorylation/dephosphorylation cycle. Phosphorylation of PDH by a specific pyruvate dehydrogenase kinase (PDK) results in inactivation. Multiple alternatively spliced transcript variants have been found for this gene. [provided by RefSeq, Jun 2013] (NCBI Entrez Gene Database, 5163)

Link: http://www.ncbi.nlm.nih.gov/gene/5163
Set type: kinase
Association: substrate-kinase associations from low-throughput or high-throughput phosphoproteomics data
Measurement: association by data aggregation

Genes (2):
- PDHA1 (pyruvate dehydrogenase E1 subunit alpha 1)
- PDHA2 (pyruvate dehydrogenase E1 subunit alpha 2)
